# U1 snRNA binding

Organism: Rattus norvegicus
Source: Gene Ontology annotations
Aspect: molecular function
Evidence codes: IBA biological aspect of ancestor; IEA electronic annotation; ISO sequence orthology

Binding to a U1 small nuclear RNA (U1 snRNA).

Genes annotated directly (6):
- Snrpa (small nuclear ribonucleoprotein polypeptide A): enables, IBA; IEA; ISO
- Gemin5 (gem (nuclear organelle) associated protein 5): enables, IEA; ISO
- Isg20 (interferon stimulated exonuclease gene 20): enables, IEA; ISO
- Snrpb2 (small nuclear ribonucleoprotein polypeptide B2): enables, IBA
- LOC120099250 (U1 small nuclear ribonucleoprotein C-like): enables, IEA
- Snrnp70 (small nuclear ribonucleoprotein U1 subunit 70): enables, IEA; IBA; ISO

Shown not to apply (1):
- Snrpc (small nuclear ribonucleoprotein polypeptide C): enables, ISO

Identifier: GO:0030619
Parent terms: is a snRNA binding
